pemphigus
Xenopus tropicalis, Alliance of Genome Resources disease annotations

An autoimmune disease of skin and connective tissue that is characterized by blistering of the outer layer of the skin and mucous membranes (mouth, nose, throat, eyes, and genitals), causing lesions and blisters that are easily ruptured.

Identifier: DOID:9182
Parent terms: is a autoimmune disease of skin and connective tissue; is a bullous skin disease
Child terms with annotated genes: Hailey-Hailey disease (4); pemphigus vulgaris (2)
Evidence codes: IEA electronic annotation

Associated genes (11):
- cast (calpastatin): implicated via orthology, IEA based on CAST (Hsa)
- cat (catalase, gene 1): marker via orthology, IEA based on CAT (Hsa)
- cat.2 (catalase, gene 2): marker via orthology, IEA based on CAT (Hsa)
- cat.3 (catalase, gene 3): marker via orthology, IEA based on CAT (Hsa)
- cd36 (CD36 molecule (CD36 blood group)): implicated via orthology, IEA based on CD36 (Hsa)
- cd36l (CD36 molecule (thrombospondin receptor)-like): implicated via orthology, IEA based on CD36 (Hsa)
- cd40 (CD40 molecule, TNF receptor superfamily member 5): implicated via orthology, IEA based on CD40 (Hsa)
- cd40lg (CD40 ligand (TNF superfamily, member 5, hyper-IgM syndrome)): marker via orthology, IEA based on CD40LG (Hsa)
- mbl2 (mannose binding lectin 2): marker via orthology, IEA based on MBL2 (Hsa)
- mhc2-daa (major histocompatibility complex, class II, DA alpha): implicated via orthology, IEA based on HLA-DQA1 (Hsa)
- mhc2-dab (major histocompatibility complex, class II, DA beta): implicated via orthology, IEA based on HLA-DQB1 (Hsa), HLA-DRB1 (Hsa); IEA based on HLA-DRB1 (Hsa)

Further genes annotated to more specific terms (5):
- dsg1 (desmoglein 1)
- atp2b1 (ATPase, Ca++ transporting, plasma membrane 1)
- atp2c1 (ATPase, Ca++ transporting, type 2C, member 1)
- atp2c2 (ATPase, Ca++ transporting, type 2C, member 2)
- atp2b3 (ATPase, Ca++ transporting, plasma membrane 3)
